# GRAP2

Organism: Homo sapiens
Source: miEAA, miRTarBase mature

microRNAs (38):
hsa-miR-1183, hsa-miR-1185-5p, hsa-miR-1238-5p, hsa-miR-129-5p, hsa-miR-146a-5p, hsa-miR-146b-5p, hsa-miR-1913, hsa-miR-3190-5p, hsa-miR-324-3p, hsa-miR-3605-5p, hsa-miR-361-3p, hsa-miR-3620-3p, hsa-miR-3622a-3p, hsa-miR-3622b-3p, hsa-miR-3679-5p, hsa-miR-3681-5p, hsa-miR-383-5p, hsa-miR-3919, hsa-miR-3925-5p, hsa-miR-3926, hsa-miR-4313, hsa-miR-4433a-3p, hsa-miR-4481, hsa-miR-4745-5p, hsa-miR-4756-3p,
hsa-miR-4758-5p, hsa-miR-4768-3p, hsa-miR-4775, hsa-miR-504-5p, hsa-miR-544b, hsa-miR-548s, hsa-miR-550b-3p, hsa-miR-670-5p, hsa-miR-6752-3p, hsa-miR-6765-3p, hsa-miR-6849-5p, hsa-miR-7153-5p, hsa-miR-7162-3p
